ZDHHC11
Homo sapiens, miEAA, miRTarBase mature

microRNAs (2):
- hsa-miR-335-5p
- hsa-miR-375-3p
